Organism: Mus musculus
Source: Gene Ontology annotations
Aspect: biological process
Evidence codes: IEA electronic annotation; IGI genetic interaction; IMP mutant phenotype

Genes annotated directly (8):
- Sfrp1 (secreted frizzled-related protein 1): involved in, IEA
- Sfrp2 (secreted frizzled-related protein 2): acts upstream of or within, IGI with Sfrp2 PMID:18257070; IGI with Sfrp5 PMID:18257070 | involved in, IEA
- Sfrp5 (secreted frizzled-related sequence protein 5): acts upstream of or within, IGI with Sfrp2 PMID:18257070; IGI with Sfrp1 PMID:18257070 | involved in, IEA
- Trim28 (tripartite motif-containing 28): acts upstream of or within, IMP PMID:22110054
- Vangl2 (VANGL planar cell polarity 2): acts upstream of or within, IMP PMID:17229766
- Wnt11 (WNT family member 11): acts upstream of or within, IGI with Wnt5a (occurs in trunk paraxial mesenchyme) PMID:25813538; IGI with Wnt5a (occurs in notochord) PMID:25813538
- Wnt5a (WNT family member 5A): acts upstream of or within, IGI with Wnt11 (occurs in trunk paraxial mesenchyme) PMID:25813538; IGI with Wnt11 (occurs in notochord) PMID:25813538; IMP (occurs in notochord) PMID:25813538
- Zfp568 (zinc finger protein 568): acts upstream of or within, IMP PMID:18701545

GO term: convergent extension involved in axis elongation
The morphogenetic process in which an epithelium narrows along one axis and lengthens in a perpendicular axis contributing to the lengthening of the axis of an organism.
Identifier: GO:0060028
Parent terms: is a convergent extension; part of axis elongation
Child terms with annotated genes: convergent extension involved in somitogenesis (1)
